Organism: Sus scrofa
Source: Gene Ontology annotations
Aspect: biological process
Evidence codes: IEA electronic annotation

Genes annotated directly (1):
- SLC7A8 (solute carrier family 7 member 8): involved in, IEA

Further genes annotated to more specific terms (1):
- SLC43A1 (solute carrier family 43 member 1)

GO term: valine transport
The directed movement of valine, 2-amino-3-methylbutanoic acid, into, out of or within a cell, or between cells, by means of some agent such as a transporter or pore.
Identifier: GO:0015829
Parent terms: is a branched-chain amino acid transport; is a neutral amino acid transport
Child terms with annotated genes: L-valine transmembrane transport (1)
